Curated gene-disease associations, DisGeNET
Organism: Homo sapiens

Oculocutaneous albinism type 2: OCA2, MC1R
Oculocutaneous albinism type 3: TYRP1
Oculocutaneous albinism type 6: SLC24A5
Oculodentodigital Dysplasia, Autosomal Recessive: GJA1
Oculodigitoesophagoduodenal syndrome: MYCN, MIR17HG
Oculogyric crisis: DDC
Oculomaxillofacial dysostosis: SPECC1L
Oculomelic amyoplasia: PIEZO2
Oculootodental syndrome: FGF3, FADD
Oculootoradial syndrome: SALL4
Oculopalatoskeletal syndrome: MASP1, COLEC11
Oculopharyngeal Spinal Muscular Atrophy: SMN1, SMN2, TRPV4
Odonto-onycho-dermal dysplasia: WNT10A
Odontoonychodermal dysplasia: WNT10A
Oestrogen deficiency: CYP19A1
Ogden syndrome: NAA10
Oguchi Disease 1: SAG, GRK1
Oguchi disease: SAG, GRK1
Ohdo syndrome, Maat-Kievit-Brunner type: MED12
Okihiro Syndrome: SALL4, CHN1, MAFB
Olfaction Disorders: LPAR1
Oligodontia-Colorectal Cancer Syndrome: AXIN2
Oligomenorrhea: CYP17A1
Oliver-McFarlane syndrome: PNPLA6
Olivopontocerebellar hypoplasia, fetal-onset: TSEN54
Olmsted syndrome: TRPV3, MBTPS2, PERP
Omodysplasia 2: FZD2
Omodysplasia type 1: GPC6
Oncocytoma, renal: FLCN
Opalescent dentin: DSPP
Ophthalmoparesis: NPC1, MGME1
Ophthalmoplegia: NPC1, MGME1
Opisthorchiasis: CYP2A6
Opisthorchis felineus Infection: CYP2A6
Opisthorchis viverrini Infection: CYP2A6
Opitz GBBB Syndrome, X-Linked: MID1
Opitz trigonocephaly syndrome: CD96
Opitz-G syndrome, type 2: SPECC1L
Oppenheim's Disease: TPI1, XK
Opportunistic Infections: COL1A1
